Compound: PD229151
Species: Homo sapiens
Database: Probes & Drugs

Targets (4):
- RORC (RAR related orphan receptor C): biochemical pActivity 6.65
- KMT2A (lysine methyltransferase 2A): biochemical pActivity 4.5
- FTL (ferritin light chain): biochemical pActivity 5.0
- MEN1 (menin 1): biochemical pActivity 4.5
